Recurrent fractures
Homo sapiens, Human Phenotype Ontology gene annotations

The repeated occurrence of bone fractures (implying an abnormally increased tendency for fracture).

Identifier: HP:0002757
Synonyms: Frequent fractures; Increased fracture rate; Increased fractures; Multiple fractures; Multiple spontaneous fractures; Varying degree of multiple fractures
Parent terms: is a Increased susceptibility to fractures
Child terms with annotated genes: Recurrent long bone fractures (5)

Genes with this phenotype in their diseases (138):
- ACD (ACD shelterin complex subunit and telomerase recruitment factor): Dyskeratosis congenita (ORPHA:1775, frequent)
- ADAMTS2 (ADAM metallopeptidase with thrombospondin type 1 motif 2): Dermatosparaxis Ehlers-Danlos syndrome (ORPHA:1901, frequent)
- ADAMTSL2 (ADAMTS like 2): Dermatosparaxis Ehlers-Danlos syndrome (ORPHA:1901, frequent)
- ALPL (alkaline phosphatase, biomineralization associated): adult hypophosphatasia (OMIM:146300)
- ANO5 (anoctamin 5): Gnathodiaphyseal dysplasia (ORPHA:53697, occasional)
- ANOS1 (anosmin 1): Kallmann syndrome (ORPHA:478, occasional)
- ANTXR2 (ANTXR cell adhesion molecule 2): Infantile systemic hyalinosis (ORPHA:2176, very frequent)
- ATP7A (ATPase copper transporting alpha): Menkes disease (ORPHA:565, occasional)
- B3GALT6 (beta-1,3-galactosyltransferase 6): Al-Gazali Syndrome (OMIM:609465, 1/1); B3GALT6-related spondylodysplastic Ehlers-Danlos syndrome (ORPHA:536467, very frequent)
- B3GAT3 (beta-1,3-glucuronyltransferase 3): Larsen-like syndrome, B3GAT3 type (OMIM:245600, 8/17)
- B4GALT7 (beta-1,4-galactosyltransferase 7): Ehlers-Danlos syndrome, spondylodysplastic type, 1 (OMIM:130070, 1/10)
- BMP1 (bone morphogenetic protein 1): osteogenesis imperfecta type 13 (OMIM:614856, 3/4)
- CA2 (carbonic anhydrase 2): Osteopetrosis with renal tubular acidosis (ORPHA:2785, frequent)
- CASR (calcium sensing receptor): Neonatal severe primary hyperparathyroidism (ORPHA:417, very frequent); neonatal severe primary hyperparathyroidism (OMIM:239200)
- CBS (cystathionine beta-synthase): Homocystinuria due to cystathionine beta-synthase deficiency (ORPHA:394, very frequent)
- CCDC134 (coiled-coil domain containing 134): osteogenesis imperfecta, type XXII (OMIM:619795, 3/3)
- CCDC141 (coiled-coil domain containing 141): Kallmann syndrome (ORPHA:478, occasional)
- CHD6 (chromodomain helicase DNA binding protein 6): Hallermann-Streiff syndrome (ORPHA:2108, frequent)
- CHD7 (chromodomain helicase DNA binding protein 7): Kallmann syndrome (ORPHA:478, occasional)
- CHST3 (carbohydrate sulfotransferase 3): Larsen-like syndrome, B3GAT3 type (OMIM:245600, 8/17)
- CLCN5 (Cl-/H+ antiporter 5): Dent disease type 1 (OMIM:300009); X-linked recessive hypophosphatemic rickets (OMIM:300554)
- CLCN7 (Cl-/H+ antiporter 7): Autosomal recessive malignant osteopetrosis (ORPHA:667, very frequent); Intermediate osteopetrosis (ORPHA:210110, frequent); autosomal dominant osteopetrosis 2 (OMIM:166600); 2 more
- CLTCL1 (clathrin heavy chain like 1): Congenital insensitivity to pain with severe intellectual disability (ORPHA:453510, frequent)
- COL11A1 (collagen type XI alpha 1 chain): Stickler syndrome type 2 (OMIM:604841, 1/1)
- COL1A1 (collagen type I alpha 1 chain): osteogenesis imperfecta type 3 (OMIM:259420); osteogenesis imperfecta type 2 (OMIM:166210); osteogenesis imperfecta type 4 (OMIM:166220); 2 more
- COL1A2 (collagen type I alpha 2 chain): osteogenesis imperfecta type 3 (OMIM:259420); osteogenesis imperfecta type 2 (OMIM:166210); osteogenesis imperfecta type 4 (OMIM:166220); 1 more
- COPB2 (coat protein complex I subunit beta 2): osteoporosis, childhood- or juvenile-onset, with developmental delay (OMIM:619884, 2/6)
- CREB3L1 (cAMP responsive element binding protein 3 like 1): osteogenesis imperfecta type 16 (OMIM:616229, 1/1)
- CRTAP (cartilage associated protein): Cole-Carpenter syndrome (ORPHA:2050, frequent); osteogenesis imperfecta type 7 (OMIM:610682, 7/7)
- CTC1 (CST telomere replication complex component 1): Dyskeratosis congenita (ORPHA:1775, frequent)
- CTNND2 (catenin delta 2): Monosomy 5p syndrome (ORPHA:281, occasional)
- CYP27B1 (cytochrome P450 family 27 subfamily B member 1): vitamin D-dependent rickets, type 1A (OMIM:264700, 1/1)
- CYP2R1 (cytochrome P450 family 2 subfamily R member 1): vitamin D hydroxylation-deficient rickets, type 1B (OMIM:600081)
- DCC (DCC netrin 1 receptor): Kallmann syndrome (ORPHA:478, occasional)
- DKC1 (dyskerin pseudouridine synthase 1): Dyskeratosis congenita (ORPHA:1775, frequent)
- DKK1 (dickkopf Wnt signaling pathway inhibitor 1): Idiopathic juvenile osteoporosis (ORPHA:85193, very frequent)
- DUSP6 (dual specificity phosphatase 6): Kallmann syndrome (ORPHA:478, occasional)
- ELP1 (elongator acetyltransferase complex subunit 1): Familial dysautonomia (ORPHA:1764, occasional)
- EMILIN1 (elastin microfibril interfacer 1): arterial tortuosity-bone fragility syndrome (OMIM:620908, 4/6)
- EMX2 (empty spiracles homeobox 2): Kallmann syndrome (ORPHA:478, occasional)
- FEZF1 (FEZ family zinc finger 1): Kallmann syndrome (ORPHA:478, occasional)
- FGF17 (fibroblast growth factor 17): Kallmann syndrome (ORPHA:478, occasional)
- FGF8 (fibroblast growth factor 8): Kallmann syndrome (ORPHA:478, occasional)
- FGFR1 (fibroblast growth factor receptor 1): Kallmann syndrome (ORPHA:478, occasional)
- FKBP10 (FKBP prolyl isomerase 10): Bruck syndrome (ORPHA:2771, very frequent); osteogenesis imperfecta type 11 (OMIM:610968, 19/19)
- FLRT3 (fibronectin leucine rich transmembrane protein 3): Kallmann syndrome (ORPHA:478, occasional)
- FOXE1 (forkhead box E1): Familial papillary or follicular thyroid carcinoma (ORPHA:319487, occasional)
- FZD4 (frizzled class receptor 4): exudative vitreoretinopathy 1 (OMIM:133780)
- GLE1 (GLE1 RNA export mediator): Lethal congenital contracture syndrome type 1 (ORPHA:1486, frequent)
- GNAS (GNAS complex locus): McCune-Albright syndrome (ORPHA:562, occasional); Mazabraud syndrome (ORPHA:57782, occasional)
- GORAB (golgin, RAB6 interacting): geroderma osteodysplasticum (OMIM:231070, 7/8); Geroderma osteodysplastica (ORPHA:2078, very frequent)
- HABP2 (hyaluronan binding protein 2): Familial papillary or follicular thyroid carcinoma (ORPHA:319487, occasional)
- HESX1 (HESX homeobox 1): Kallmann syndrome (ORPHA:478, occasional)
- HRAS (HRas proto-oncogene, GTPase): linear nevus sebaceous syndrome (OMIM:163200)
- HS6ST1 (heparan sulfate 6-O-sulfotransferase 1): Kallmann syndrome (ORPHA:478, occasional)
- IDH1 (isocitrate dehydrogenase (NADP(+)) 1): Maffucci syndrome (ORPHA:163634, occasional)
- IDH2 (isocitrate dehydrogenase (NADP(+)) 2): Maffucci syndrome (ORPHA:163634, occasional)
- IFITM5 (interferon induced transmembrane protein 5): osteogenesis imperfecta type 5 (OMIM:610967, 7/7)
- IL17RD (interleukin 17 receptor D): Kallmann syndrome (ORPHA:478, occasional)
- IRX5 (iroquois homeobox 5): craniofacial dysplasia - osteopenia syndrome (OMIM:611174, 2/2)
- KDELR2 (KDEL endoplasmic reticulum protein retention receptor 2): osteogenesis imperfecta, type 21 (OMIM:619131)
- KRAS (KRas proto-oncogene, GTPase): linear nevus sebaceous syndrome (OMIM:163200)
- LBR (lamin B receptor): Greenberg dysplasia (OMIM:215140, 1/1)
- LIFR (LIF receptor subunit alpha): Stüve-Wiedemann syndrome (ORPHA:3206, frequent)
- LRP5 (LDL receptor related protein 5): exudative vitreoretinopathy 1 (OMIM:133780); osteoporosis-pseudoglioma syndrome (OMIM:259770, 7/9)
- LRRC8C (leucine rich repeat containing 8 VRAC subunit C): telangiectasia, impaired intellectual development, microcephaly, metaphyseal dysplasia, eye abnormalities, and short stature (OMIM:621056, 1/2)
- MBTPS2 (membrane bound transcription factor peptidase, site 2): osteogenesis imperfecta, type 19 (OMIM:301014, 8/8)
- MINPP1 (multiple inositol-polyphosphate phosphatase 1): Familial papillary or follicular thyroid carcinoma (ORPHA:319487, occasional)
- MIR2861 (microRNA 2861): (OMIM:613418, 2/2)
- MOGS (mannosyl-oligosaccharide glucosidase): MOGS-congenital disorder of glycosylation (OMIM:606056)
- MYH3 (myosin heavy chain 3): Freeman-Sheldon syndrome (OMIM:193700, 6/23)
- NDNF (neuron derived neurotrophic factor): Kallmann syndrome (ORPHA:478, occasional)
- NFIX (nuclear factor I X): Marshall-Smith syndrome (OMIM:602535, 4/19)
- NGF (nerve growth factor): hereditary sensory and autonomic neuropathy type 5 (OMIM:608654, 1/3)
- NHP2 (NHP2 ribonucleoprotein): Dyskeratosis congenita (ORPHA:1775, frequent)
- NOP10 (NOP10 ribonucleoprotein): Dyskeratosis congenita (ORPHA:1775, frequent)
- NOTCH2 (notch receptor 2): Hajdu-Cheney syndrome (ORPHA:955, frequent)
- NPM1 (nucleophosmin 1): Dyskeratosis congenita (ORPHA:1775, frequent)
- NRAS (NRAS proto-oncogene, GTPase): linear nevus sebaceous syndrome (OMIM:163200)
- OCRL (OCRL inositol polyphosphate-5-phosphatase): Oculocerebrorenal syndrome of Lowe (ORPHA:534, frequent)
- OSTM1 (osteoclastogenesis associated transmembrane protein 1): Autosomal recessive malignant osteopetrosis (ORPHA:667, very frequent)
- P3H1 (prolyl 3-hydroxylase 1): osteogenesis imperfecta type 8 (OMIM:610915, 5/5)
- P4HB (prolyl 4-hydroxylase subunit beta): Cole-Carpenter syndrome (ORPHA:2050, frequent); Cole-Carpenter syndrome 1 (OMIM:112240, 2/2)
- PARN (poly(A)-specific ribonuclease): Dyskeratosis congenita (ORPHA:1775, frequent)
- PDGFRB (platelet derived growth factor receptor beta): acroosteolysis-keloid-like lesions-premature aging syndrome (OMIM:601812, 1/4)
- PHLDB1 (pleckstrin homology like domain family B member 1): osteogenesis imperfecta, type 23 (OMIM:620639, 2/5)
- PLEKHM1 (pleckstrin homology and RUN domain containing M1): osteopetrosis, autosomal dominant 3 (OMIM:618107, 1/1); Intermediate osteopetrosis (ORPHA:210110, frequent)
- PLOD2 (procollagen-lysine,2-oxoglutarate 5-dioxygenase 2): Bruck syndrome (ORPHA:2771, very frequent)
- POT1 (protection of telomeres 1): cerebroretinal microangiopathy with calcifications and cysts 3 (OMIM:620368, 1/2)
- PPIB (peptidylprolyl isomerase B): osteogenesis imperfecta type 9 (OMIM:259440, 4/4)
- PRDM5 (PR/SET domain 5): brittle cornea syndrome 2 (OMIM:614170, 2/8)
- PROK2 (prokineticin 2): Kallmann syndrome (ORPHA:478, occasional)
- PROKR2 (prokineticin receptor 2): Kallmann syndrome (ORPHA:478, occasional)
- PTEN (phosphatase and tensin homolog): Segmental outgrowth-lipomatosis-arteriovenous malformation-epidermal nevus syndrome (ORPHA:137608, occasional)
- PYCR1 (pyrroline-5-carboxylate reductase 1): Geroderma osteodysplastica (ORPHA:2078, very frequent)
- RRM2B (ribonucleotide reductase regulatory TP53 inducible subunit M2B): Rod-Cone Dystrophy, Sensorineural Deafness, and Fanconi-Type Renal Dysfunction (OMIM:268315, 1/6)
- RTEL1 (regulator of telomere elongation helicase 1): Dyskeratosis congenita (ORPHA:1775, frequent)
- RUNX2 (RUNX family transcription factor 2): Cleidocranial dysplasia (ORPHA:1452, occasional)
- SEC24D (SEC24 homolog D, COPII component): Cole-Carpenter syndrome (ORPHA:2050, frequent); Cole-Carpenter syndrome 2 (OMIM:616294, 1/1)
- SEMA3A (semaphorin 3A): Kallmann syndrome (ORPHA:478, occasional)
- SEMA5A (semaphorin 5A): Monosomy 5p syndrome (ORPHA:281, occasional)
- SERPINF1 (serpin family F member 1): osteogenesis imperfecta type 6 (OMIM:613982, 4/4)
- SGMS2 (sphingomyelin synthase 2): calvarial doughnut lesions-bone fragility syndrome (OMIM:126550)
- SLC29A3 (solute carrier family 29 member 3): Dysosteosclerosis (ORPHA:1782, very frequent); H syndrome (ORPHA:168569, occasional)
- SLC34A1 (solute carrier family 34 member 1): Fanconi renotubular syndrome 2 (OMIM:613388, 2/2)
- SLC34A3 (solute carrier family 34 member 3): hereditary hypophosphatemic rickets with hypercalciuria (OMIM:241530)
- SLC7A7 (solute carrier family 7 member 7): lysinuric protein intolerance (OMIM:222700)
- SMS (spermine synthase): X-linked intellectual disability, Snyder type (ORPHA:3063, occasional); intellectual developmental disorder, X-linked, syndromic, Snyder-Robinson type (OMIM:309583, 1/2)
- SNX10 (sorting nexin 10): Autosomal recessive malignant osteopetrosis (ORPHA:667, very frequent)
- SOX10 (SRY-box transcription factor 10): Kallmann syndrome (ORPHA:478, occasional)
- SOX9 (SRY-box transcription factor 9): Campomelic dysplasia (ORPHA:140, very frequent)
- SP7 (Sp7 transcription factor): osteogenesis imperfecta type 12 (OMIM:613849, 1/1)
- SPARC (secreted protein acidic and cysteine rich): osteogenesis imperfecta type 17 (OMIM:616507, 2/2)
- SPRY4 (sprouty RTK signaling antagonist 4): Kallmann syndrome (ORPHA:478, occasional)
- STAT3 (signal transducer and activator of transcription 3): Autosomal dominant hyper-IgE syndrome due to STAT3 deficiency (ORPHA:2314, frequent); hyper-IgE recurrent infection syndrome 1, autosomal dominant (OMIM:147060, 27/59)
- TACR3 (tachykinin receptor 3): Kallmann syndrome (ORPHA:478, occasional)
- TCIRG1 (T cell immune regulator 1, ATPase H+ transporting V0 subunit a3): Autosomal recessive malignant osteopetrosis (ORPHA:667, very frequent); Intermediate osteopetrosis (ORPHA:210110, frequent); Dysosteosclerosis (ORPHA:1782, very frequent)
- TENT5A (terminal nucleotidyltransferase 5A): osteogenesis imperfecta, type 18 (OMIM:617952, 4/4)
- TERC (telomerase RNA component): Dyskeratosis congenita (ORPHA:1775, frequent)
- TERT (telomerase reverse transcriptase): Dyskeratosis congenita (ORPHA:1775, frequent)
- TINF2 (TERF1 interacting nuclear factor 2): Dyskeratosis congenita (ORPHA:1775, frequent)
- TMEM38B (transmembrane protein 38B): osteogenesis imperfecta type 14 (OMIM:615066, 8/9)
- TNFRSF11A (TNF receptor superfamily member 11a): Juvenile Paget disease (ORPHA:2801, very frequent); Dysosteosclerosis (ORPHA:1782, very frequent)
- TNFRSF11B (TNF receptor superfamily member 11b): juvenile Paget disease (OMIM:239000); Juvenile Paget disease (ORPHA:2801, very frequent)
- TNFSF11 (TNF superfamily member 11): Autosomal recessive malignant osteopetrosis (ORPHA:667, very frequent); autosomal recessive osteopetrosis 2 (OMIM:259710, 4/6)
- TRIP11 (thyroid hormone receptor interactor 11): Achondrogenesis type 1A (ORPHA:93299, frequent)
- TRPV6 (transient receptor potential cation channel subfamily V member 6): hyperparathyroidism, transient neonatal (OMIM:618188, 1/6); Neonatal severe primary hyperparathyroidism (ORPHA:417, very frequent)
- TYMS (thymidylate synthetase): Dyskeratosis congenita (ORPHA:1775, frequent)
- UNC45A (unc-45 myosin chaperone A): osteootohepatoenteric syndrome (OMIM:619377, 4/4)
- USB1 (U6 snRNA biogenesis phosphodiesterase 1): Dyskeratosis congenita (ORPHA:1775, frequent)
- VCP (valosin containing protein): Spastic paraplegia-Paget disease of bone syndrome (ORPHA:329475, very frequent)
- VDR (vitamin D receptor): Hypocalcemic vitamin D-resistant rickets (ORPHA:93160, very frequent); vitamin D-dependent rickets, type 2A (OMIM:277440)
- WDR11 (WD repeat domain 11): Kallmann syndrome (ORPHA:478, occasional)
- WNT1 (Wnt family member 1): Idiopathic juvenile osteoporosis (ORPHA:85193, very frequent); osteogenesis imperfecta type 15 (OMIM:615220, 9/9)
- WNT3A (Wnt family member 3A): Idiopathic juvenile osteoporosis (ORPHA:85193, very frequent)
- WRAP53 (WD repeat containing antisense to TP53): Dyskeratosis congenita (ORPHA:1775, frequent)
- YY1AP1 (YY1 associated protein 1): grange syndrome (OMIM:602531)
- ZNF687 (zinc finger protein 687): Paget disease of bone 6 (OMIM:616833)

Genes in whose patients this phenotype was looked for and not seen (1):
- LRP5 : autosomal dominant osteopetrosis 1 (OMIM:607634, 0/10)

Further genes annotated to more specific terms (3):
TBCD, MTAP, SQSTM1
